Organism: Homo sapiens
Source: KEA3, STRING library
Content: functional partners from STRING

Associated proteins (331):
STK32A, ABO, PRKACG, FKBP8, STRADA, STK11IP, RAI14, UACA, FAM76B, FLNC, GNGT2, FBXO5, CDK3, RFLNB, PDIK1L, MAP2K2, MAP2K3, EDN1, HMCN2, MELK, TBC1D1, SLC2A4, MAP2K7, NIM1K, RHOBTB1,
KLC4, ISM1, TBXA2R, RAB22A, IFRD1, CDK18, ATM, MARK4, SNX5, ZNF215, GEMIN6, SKP1, CSNK1A1, MAPK3, LATS1, LMO7, PRKAA2, SYNRG, MSLNL, RICTOR, RPS6KB1, ZEB2, FERMT1, SLK, OXSR1,
STK24, MAPK14, WAPL, ZC3H12A, CDK1, SGK3, RPS6KB2, STK16, H2AJ, MYLK4, PIERCE1, MYL12B, ARHGEF17, PAK1, PREX2, SLC23A1, SNX32, SLC23A2, DUSP10, RIPK3, SNRK, KLC2, CAMK1G, NTN3, CDC37,
NOCT, PPP1R12C, ZBTB45, MAPKAPK2, TSPAN11, ANK2, OXR1, HSPG2, CHD6, BRSK1, MCFD2, RPL13A, MAPKAPK3, USP9X, TMEM47, CRY1, MAPK1, CAMK1, BTRC, LRRFIP2, CSNK2A3, CHIC2, A1BG-AS1, UBXN7, DAP3,
CNOT12, HMCN1, CNN2, WRAP53, LPP, SNRPD1, IRAK4, MYL1, FOSB, ATG2A, GNG8, RSU1, EGFLAM, KNTC1, IQCN, LONP2, FNIP1, STK26, PAWR, MAPK10, SNX6, NUDC, PKMYT1, TBC1D14, SLC23A3,
MARK3, MYL12A, CDK6, NUS1, ITGAV, MAPK8, TCEAL6, TP53, STK39, MAPK13, MAP2K5, MARK2, MARK1, CLASP2, TCEAL3, ITGB6, PPFIBP2, BCL2L13, BUB1, VCL, ICE1, MICOS10, CAMK1D, CCNE2, GRIPAP1,
KRT34, CYFIP2, ARHGAP22, SRC, LZTR1, MAP2K6, FGD3, MUCL1, FN3K, PNCK, SCRN1, RIC8A, STK4, SMC4, ITGA5, CNTN2, TBC1D30, CLN8, OBSCN, ANK1, TOE1, ZFYVE19, LIMCH1, FASTKD2, RNF180,
MAPK11, ZNF830, RPTOR, CDKL2, NEK6, ATIC, MAPK15, ABTB2, MPRIP, CSNK1A1L, CDK16, FREM3, CRY2, RIC8B, CSNK2A1, STK17B, DCLK3, PERP, KCNMA1, STK25, CDK15, FBXW11, PLEKHG4B, PPP1R12A, TMCC2,
ATF5, PLB1, MAPK12, HIP1, CAMK4, DIXDC1, AKT1, LIMA1, CAB39, IER3, COIL, SYNE2, PHKB, BAG2, PDGFA, CSNK2B, CAMKK2, NSMCE2, TRIP6, ADGRL2, TNNC2, SCFD2, PRKACB, PSKH1, ZNF205,
ANKRD54, PRKACA, CLEC2D, LRRC36, BNIPL, RAB40B, EGR2, SCPEP1, CRTC3, TUBB6, FBLN7, MAP2K1, CDK2, CCDC13, ZNF200, SGK2, ITGA8, STK3, SAV1, AASS, TRIM62, MYO18A, EGR1, SLC12A4, MYO16,
PSKH2, TMEM81, CDK9, CMTM6, DSTYK, STK11, MAPK9, FHL2, WDR45, PPP1R15A, LY6E, TBC1D4, SIK1, C2orf69, TNNC1, HSF1, CSNK2A2, STAB2, TOLLIP, FOXP2, PDGFRA, BCAM, TERF2, C19orf48P, RABL3,
CDK17, WDR45B, MDFIC, SEMA3A, NXN, NUP37, INS, NEK3, ERRFI1, CCDC85B, CLSPN, GBGT1, ABTB3, MAP3K9, SIK2, TEN1-CDK3, CDKL1, RIOK3, KLF8, CUL1, SGK1, ZYX, S1PR2, ZNF337, FREM2,
PPFIBP1, USP7, STAB1, IER5L, GLDC, SPOPL, NOS1AP, SIK3, LASP1, CDK4, PRKAA1, FOSL1, ICE2, TOM1L1, FCMR, PDLIM7, LENG1, PLXDC2, RHOB, STOML1, TRAPPC9, FERMT2, PLK2, AMOTL2, MOS,
CDKL4, CDK5R1, MAP3K8, BRSK2, ANK3, RNF144B

Kinase: NUAK2 (NUAK family kinase 2)
